# peptidyl-diphthamide biosynthetic process from peptidyl-histidine

Organism: Homo sapiens
Source: Harmonizome dataset GO Biological Process Annotations
Set type: biological process
Association: gene-biological process associations from curated gene annotations
Measurement: association by literature curation

The modification of peptidyl-histidine to 2'-(3-carboxamido-3-(trimethylammonio)propyl)-L-histidine, known as diphthamide, found in translation elongation factor EF-2. The process occurs in eukaryotes and archaea but not eubacteria. (Gene Ontology, GO_0017183)

Genes (8):
- DNAJC24 (DnaJ heat shock protein family (Hsp40) member C24)
- DPH1 (diphthamide biosynthesis 1)
- DPH2 (diphthamide biosynthesis 2)
- DPH3 (diphthamide biosynthesis 3)
- DPH5 (diphthamide biosynthesis 5)
- DPH6 (diphthamine biosynthesis 6)
- DPH7 (diphthamide biosynthesis 7)
- EEF2 (eukaryotic translation elongation factor 2)

Link: http://amigo.geneontology.org/amigo/term/GO:0017183
